Lung Neoplasms
Homo sapiens, Comparative Toxicogenomics Database

Identifier: MESH:D008175

Marker or mechanism genes (279):
- MAPK14: PMID 17468755
- TLR4: PMID 19925653
- CWH43 (cell wall biogenesis 43 C-terminal homolog): PMID 27935865
- IER2: PMID 27935865
- IGBP1: PMID 21339737
- EFNB2: PMID 27935865
- SLC3A2: PMID 26621329
- FEN1: PMID 28371273
- GATA6: PMID 16271038
- MIR34C: PMID 25105010
- CBR2: PMID 18597497
- CRP: PMID 17114654
- CCNG1: PMID 16289808
- HNF1B: PMID 39887605
- MAPK1: PMID 11884234, 12376484
- MUC16: PMID 29552305
- ERBB2 (erb-b2 receptor tyrosine kinase 2): PMID 12483526
- OGG1: PMID 17441966, 19336973
- CALML3: PMID 27935865
- GCLC: PMID 27935865
- MIRLET7BHG: PMID 26199339
- MPP1: PMID 21552421
- FOXD4L5: PMID 29054765
- RAD52 (RAD52 DNA repair protein): PMID 26013599
- NRG1: PMID 28604730
- PTEN: PMID 17909629, 27980214
- RNASET2: PMID 28604730
- SLC67A1: OMIM 211980
- MIR1246: PMID 35894553
- WNT5A: PMID 23349696
- SMARCC1: PMID 21552421
- ACE (angiotensin I converting enzyme): PMID 21552421
- CLPTM1L: PMID 18978787, 19151717, 23433592, 24366883
- FGFR2: PMID 17311802
- JAG1: PMID 17804716
- CYP24A1: PMID 22797725
- ERCC1: PMID 30453383
- IKBKG: PMID 17114358
- STK11: PMID 17676035
- BRAF: OMIM 211980
- TP73: PMID 28212736
- CHST15: PMID 27935865
- SND1: PMID 25940438
- MIR31: PMID 20237410
- FUBP1 (far upstream element binding protein 1): PMID 35915169
- DDR1 (discoidin domain receptor tyrosine kinase 1): PMID 21552421
- PPBP: PMID 27935865
- FHIT: PMID 10959838, 16061637
- TGFB1: PMID 11074608, 11641043, 17418594
- ERBB3: PMID 12483526
- ATG101 (autophagy related 101): PMID 27935865
- WT1: PMID 14961577
- MIR146A: PMID 25105010
- GC: PMID 17902193
- BHLHE41: PMID 27935865
- KDR: PMID 35917945
- STIM1: PMID 27863410
- MIR369: PMID 25105010
- CES1: PMID 17114358, 17311802
- CCL18: PMID 23349697
- SLCO1B3: PMID 22326869, 25625007
- MIR370: PMID 25105010
- LINC00115: PMID 34643030
- CYP2A6: PMID 10441482, 11241319, 12214673, 16176798, 17549345
- SECISBP2L: PMID 28604730
- LMNTD1: PMID 15064703
- GJB1: PMID 15492231, 16926031
- SELENBP1: PMID 14991897
- TTR: PMID 17902193, 19180532
- HES1: PMID 17804716
- SELENOP: PMID 19058871
- IRF1: OMIM 211980
- MIR155: PMID 25105010, 27692344
- RARB: PMID 14656941
- SLC7A5: PMID 26621329
- ARHGEF5: PMID 29054765
- MAP4K4: PMID 27935865
- GSTT1: PMID 17000715, 24852519
- MYC: PMID 16289808, 28191284
- AZGP1: PMID 18978557
- HILPDA: PMID 27935865
- SPRY2: PMID 15136453
- CCN1: PMID 27935865
- ADA: PMID 2305558
- MAP3K8: OMIM 211980
- CHD4: PMID 30008631
- MIR193A: PMID 25105010
- BIRC5: PMID 15981204, 16108013
- IL1B: PMID 22369883, 28212736
- CLTB: PMID 27935865
- SIDT2 (SID1 transmembrane family member 2): PMID 27935865
- SOX9: PMID 27935865
- UGT2B17: PMID 17416778
- ESR1: PMID 11872642, 17077188
- ZNF812P: PMID 29054765
- PCNA: PMID 11884234
- NOS2: PMID 12460898, 22369883
- SERPING1: PMID 27935865
- CYP2E1: PMID 1673675, 17093202
- JUNB: PMID 16289808, 27935865
- EFEMP1: PMID 17671114
- PYCARD: PMID 16778195
- PDCD1: PMID 34166680
- HMOX1 (heme oxygenase 1): PMID 15688187, 18508827, 31227482
- CYP1B1: PMID 11376689
- GAST: PMID 11208460
- GRB7: PMID 21552421
- CD274: PMID 27692344, 34166680
- COL6A1: PMID 23692979
- MAPK3: PMID 11884234, 12083368
- HTRA1: PMID 27935865
- MIR222: PMID 25105010
- PIK3CA: OMIM 211980
- EHMT2: PMID 20940408
- RUNX3: PMID 21552421
- MARCKS: PMID 27935865
- FOXP3: PMID 34166680
- CA12: PMID 27935865
- APOE: PMID 19180532, 20430468
- FOSB: PMID 27935865
- SPP1: PMID 21552421, 22481206
- SFTPB: PMID 16570259
- PRKN: PMID 19946270, 25640678
- USP18: PMID 27980214
- KRAS: PMID 10223196, 10545420, 10874023, 11641043, 11745231
- TYMS: PMID 18281538, 19020767
- FAS: PMID 26192916
- KCNJ15: PMID 39725264
- TP63: PMID 20871597, 21725308
- VHL: PMID 16061637
- ID3: PMID 21552421
- IQSEC1 (IQ motif and Sec7 domain ArfGEF 1): PMID 27935865
- MUC12: PMID 29054765
- STN1 (STN1 subunit of CST complex): PMID 28604730
- CCAT1: PMID 26752646
- CCN2: PMID 21552421
- MIR432: PMID 25105010
- CLCA2: PMID 27935865
- GSTP1 (glutathione S-transferase pi 1): PMID 17909032
- DOK2: PMID 20139980
- ANXA2: PMID 20682992
- EGFR: PMID 18927287, 19336973, 20934974, 21541241, 23523951
- MIR1A-1: PMID 23761296
- JUN: PMID 20716630
- NFE2L2: PMID 31227482
- ZNF595: PMID 29054765
- ERCC6 (ERCC excision repair 6, chromatin remodeling factor): PMID 17854076
- EGR1: PMID 27935865
- IL10: PMID 14587096
- EMX2: PMID 20697358
- TERT: PMID 11323394, 19151717, 23433592
- BAP1: PMID 26719535
- CDKN1C: PMID 20512841, 21552421
- STAT5A: PMID 21552421
- APC (APC regulator of Wnt signaling pathway): PMID 18337602
- RASSF1: PMID 18337602
- LINC01089: PMID 34561789
- CYP1A2: PMID 22072123
- HEY1: PMID 17804716
- APOA1: PMID 19180532
- ADAM28: PMID 20544843
- FGF9 (fibroblast growth factor 9): PMID 20464547
- TMEM45A: PMID 27935865
- CDKN2A: PMID 11872642, 12115568, 18337602, 20135361
- A2M: PMID 17902193, 19180532
- ALX4: PMID 24037716
- TP53: PMID 16247444, 26390243
- ERGIC3: PMID 27588471
- TYRP1: PMID 21552421
- MIR938 (microRNA 938): PMID 25105010
- PRDX1: PMID 22537621
- NOTCH3 (notch receptor 3): PMID 17804716
- AS3MT: PMID 36399430
- COX17: PMID 23624903
- SMC2: PMID 27935865
- CES1F: PMID 17311802
- TSC2: PMID 30008631
- MMP10: PMID 22022614
- ACTB: PMID 23692979
- FGFR1: PMID 21936542
- BRCA2 (BRCA2 DNA repair associated): PMID 24880342
- CDKN1B: PMID 12466968, 16391232, 20512841
- GGT5: PMID 9374738
- EPHX1 (epoxide hydrolase 1): PMID 17114358, 17311802
- MIR302D: PMID 25105010
- RCHY1: PMID 28191284
- CHEK2: PMID 24880342
- DAPK1: PMID 15172992
- NFYA: PMID 16271038
- CEACAM1: PMID 21552421
- ATOX1: PMID 23624903
- GSTP2: PMID 17909032
- FOXD4L3: PMID 29054765
- MIR136: PMID 25105010
- MIR98: PMID 27270317
- EEF2: PMID 21554491
- NOTCH2: PMID 17804716
- GJA1: PMID 15166089, 16926031
- ACSM1: PMID 17114358
- PRDX6: PMID 23692979
- ANKRD18A: PMID 23131552
- DNMT3A: PMID 26192916
- CHRNA2 (cholinergic receptor nicotinic alpha 2 subunit): PMID 28604730
- TEP1: PMID 11323394
- CHRNA7: PMID 24089524
- MMP1: PMID 23548910
- CTNNB1: PMID 18372914
- FOXM1: PMID 16489016, 23255470
- DPYD: PMID 19020767
- CPE: PMID 27935865
- MCL1: PMID 19903766, 27935865
- MIR494: PMID 25105010
- FASLG: OMIM 211980
- TGFBR2: PMID 11074608
- MIR409: PMID 25105010
- MET: PMID 20934974
- TNF: PMID 14587096, 22369883
- ANKRD20A2P: PMID 29054765
- MIR127: PMID 25105010
- MPO: PMID 12111688
- CAV1 (caveolin 1): PMID 29247004
- MIR224: PMID 25105010
- MIR410: PMID 25105010
- RAMP2: PMID 17671114
- IRF4: PMID 35915169
- GPX3: PMID 19180532, 21552421
- BCL2L1: PMID 16007126
- CHRNB4: PMID 18385738
- SERPINA1 (serpin family A member 1): PMID 17902193
- ROBO1: PMID 17671114
- IL1R2: PMID 27935865
- AVPI1 (arginine vasopressin induced 1): PMID 27935865
- MIR21: PMID 27323401
- MIR154 (microRNA 154): PMID 25105010
- HRAS: PMID 10779650, 11307925, 11552296, 12765245, 15902970
- MIR10A (microRNA 10a): PMID 25105010
- MIR4435-2HG: PMID 25888808
- MAP2K7: PMID 21317887
- AR: PMID 30008631
- SOX2 (SRY-box transcription factor 2): PMID 19801978
- DOK1 (docking protein 1): PMID 20139980
- DAB2IP: PMID 22046421
- TFRC: PMID 16904380
- XPC: PMID 17325666, 24084170
- DOK3: PMID 20139980
- PDLIM4: PMID 27935865
- MYO18B: PMID 29054765
- AKT1: PMID 12511591, 21911043, 22619562
- SFTPD: PMID 14522914, 15136449
- GSTM1: PMID 17114358, 17311802, 22072123, 24852519
- MIR30A: PMID 25105010
- FOSL2: PMID 27935865
- IDS: PMID 27935865
- PON1: PMID 16323636
- MTHFR: PMID 17389614
- RAF1: PMID 11884234, 38245882
- TSHR: PMID 9062474
- CDKN1A: PMID 12466968, 18508827
- MIR34B: PMID 21339737, 25105010
- CASP8: PMID 17450141
- EAF2 (ELL associated factor 2): PMID 20564326
- CCND1: PMID 11307925, 16289808
- PPP2R1B: OMIM 211980
- RIOX2: PMID 15897898
- RTEL1: PMID 28604730
- PAS1: PMID 11992545, 12807761
- CHRNA3: PMID 18385738
- CHRNA5: PMID 18385738
- PDCD4: PMID 27323401
- GPX1 (glutathione peroxidase 1): PMID 11103801
- APOC3: PMID 19180532
- DNAI7 (dynein axonemal intermediate chain 7): PMID 15064703
- MIR487B: PMID 25105010
- CDH13: PMID 18337602
- FOS (Fos proto-oncogene, AP-1 transcription factor subunit): PMID 16289808
- ANK3: PMID 27935865
- IL6: PMID 26372664
- JUND: PMID 27935865
- MIR511: PMID 25105010

Therapeutic target genes (20):
- AKT1 (AKT serine/threonine kinase 1): PMID 12511591, 21911043, 22619562
- AOC4P (amine oxidase copper containing 4, pseudogene): PMID 32325081
- BECN1 (beclin 1): PMID 22481206, 23790316
- BIRC5 (baculoviral IAP repeat containing 5): PMID 15981204, 16108013
- CXCL14 (C-X-C motif chemokine ligand 14): PMID 20562917
- DNASE1L3 (deoxyribonuclease 1L3): PMID 21720004
- IFNG (interferon gamma): PMID 7614408
- IL2 (interleukin 2): PMID 18298334, 18625569, 7614408
- IL24 (interleukin 24): PMID 12830052, 15713900
- LECT2 (leukocyte cell derived chemotaxin 2): PMID 30453282
- MIR607 (microRNA 607): PMID 34643030
- NPPA (natriuretic peptide A): PMID 18717826
- OGG1 (8-oxoguanine DNA glycosylase): PMID 17441966, 19336973
- PGGT1B (protein geranylgeranyltransferase type I subunit beta): PMID 22028818
- PTGIS (prostaglandin I2 synthase): PMID 11830527
- PTMA (prothymosin alpha): PMID 10822126
- SOX30 (SRY-box transcription factor 30): PMID 25435374
- STAT3 (signal transducer and activator of transcription 3): PMID 38101582
- TGFB1 (transforming growth factor beta 1): PMID 11074608, 11641043, 17418594
- TP53 (tumor protein p53): PMID 16247444, 26390243
